Organism: Homo sapiens
Source: Enrichr library Orphanet Augmented 2021
Set type: genes associated with a disease
Resource: http://www.orphadata.org/

Genes (101):
- ADAM32 (ADAM metallopeptidase domain 32)
- ADCY2 (adenylate cyclase 2)
- AGO3 (argonaute RISC catalytic component 3)
- AMER3 (APC membrane recruitment protein 3)
- AP3B2 (adaptor related protein complex 3 subunit beta 2)
- AP4S1 (adaptor related protein complex 4 subunit sigma 1)
- ASB3 (ankyrin repeat and SOCS box containing 3)
- ASPA (aspartoacylase)
- ASTN2 (astrotactin 2)
- ATCAY (ATCAY kinesin light chain interacting caytaxin)
- ATXN3 (ataxin 3)
- C12orf76 (chromosome 12 open reading frame 76)
- CACNA1A (calcium voltage-gated channel subunit alpha1 A)
- CACNB4 (calcium voltage-gated channel auxiliary subunit beta 4)
- CACNG8 (calcium voltage-gated channel auxiliary subunit gamma 8)
- CCDC122 (coiled-coil domain containing 122)
- CCDC144A (coiled-coil domain containing 144A)
- CCDC30 (coiled-coil domain containing 30)
- CDKL5 (cyclin dependent kinase like 5)
- CNDP1 (carnosine dipeptidase 1)
- CROCCP3 (CROCC pseudogene 3)
- CYP46A1 (cytochrome P450 family 46 subfamily A member 1)
- DACT3 (dishevelled binding antagonist of beta catenin 3)
- DDX25 (DEAD-box helicase 25)
- DISP2 (dispatched RND transporter family member 2)
- DPP6 (dipeptidyl peptidase like 6)
- FAM228B (family with sequence similarity 228 member B)
- FGF13 (fibroblast growth factor 13)
- FRRS1L (ferric chelate reductase 1 like)
- GABRA1 (gamma-aminobutyric acid type A receptor subunit alpha1)
- GALR1 (galanin receptor 1)
- HNRNPA1P54 (heterogeneous nuclear ribonucleoprotein A1 pseudogene 54)
- HTN1 (histatin 1)
- ICA1L (islet cell autoantigen 1 like)
- INTU (inturned planar cell polarity protein)
- KCNB1 (potassium voltage-gated channel subfamily B member 1)
- KCNJ6 (potassium inwardly rectifying channel subfamily J member 6)
- KCNV1 (potassium voltage-gated channel modifier subfamily V member 1)
- KIAA1328 (KIAA1328)
- KIF6 (kinesin family member 6)
- KIR3DX1 (killer cell immunoglobulin like receptor, three Ig domains X1 (pseudogene))
- KPNA5 (karyopherin subunit alpha 5)
- LRRC74B (leucine rich repeat containing 74B)
- MAGI2 (membrane associated guanylate kinase, WW and PDZ domain containing 2)
- MAS1 (MAS1 proto-oncogene, G protein-coupled receptor)
- MBD5 (methyl-CpG binding domain protein 5)
- MCF2L2 (MCF.2 cell line derived transforming sequence-like 2)
- MGAT4C (MGAT4 family member C)
- MIPOL1 (mirror-image polydactyly 1)
- MOBP (myelin associated oligodendrocyte basic protein)
- MYO15A (myosin XVA)
- MYT1L (myelin transcription factor 1 like)
- NEGR1 (neuronal growth regulator 1)
- NOPCHAP1 (NOP protein chaperone 1)
- NOS1 (nitric oxide synthase 1)
- NPFFR1 (neuropeptide FF receptor 1)
- OLA1P3 (OLA1 pseudogene 3)
- OPRD1 (opioid receptor delta 1)
- OPRM1 (opioid receptor mu 1)
- PCDHA4 (protocadherin alpha 4)
- PPP5D1P (PPP5 tetratricopeptide repeat domain containing 1, pseudogene)
- PTCHD1 (patched domain containing 1)
- RBFOX3 (RNA binding fox-1 homolog 3)
- RPAP2 (RNA polymerase II associated protein 2)
- SAG (S-antigen visual arrestin)
- SCN1A (sodium voltage-gated channel alpha subunit 1)
- SCN3B (sodium voltage-gated channel beta subunit 3)
- SCRG1 (stimulator of chondrogenesis 1)
- SHISA9 (shisa family member 9)
- SLC1A6 (solute carrier family 1 member 6)
- SLC24A2 (solute carrier family 24 member 2)
- SLC35E3 (solute carrier family 35 member E3)
- SLC4A8 (solute carrier family 4 member 8)
- SLC7A14 (solute carrier family 7 member 14)
- SSTR2 (somatostatin receptor 2)
- ST8SIA1 (ST8 alpha-N-acetyl-neuraminide alpha-2,8-sialyltransferase 1)
- ST8SIA5 (ST8 alpha-N-acetyl-neuraminide alpha-2,8-sialyltransferase 5)
- SVOP (SV2 related protein)
- SYT5 (synaptotagmin 5)
- TMEM130 (transmembrane protein 130)
- TMEM212 (transmembrane protein 212)
- TNR (tenascin R)
- TOGARAM2 (TOG array regulator of axonemal microtubules 2)
- TRMT9B (tRNA methyltransferase 9B (putative))
- UNC13C (unc-13 homolog C)
- UNC80 (unc-80 subunit of NALCN channel complex)
- WDPCP (WD repeat containing planar cell polarity effector)
- XKR4 (XK related 4)
- ZBTB8B (zinc finger and BTB domain containing 8B)
- ZC3H11D (zinc finger CCCH-type containing 11D)
- ZDHHC15 (zDHHC palmitoyltransferase 15)
- ZNF26 (zinc finger protein 26)
- ZNF333 (zinc finger protein 333)
- ZNF382 (zinc finger protein 382)
- ZNF471 (zinc finger protein 471)
- ZNF483 (zinc finger protein 483)
- ZNF493 (zinc finger protein 493)
- ZNF519 (zinc finger protein 519)
- ZNF793 (zinc finger protein 793)
- ZNF814 (zinc finger protein 814)
- ZNF891 (zinc finger protein 891)

Set: Spinocerebellar ataxia type 6 ORPHA:98758
